microRNA set: GO0007584 response to nutrient
Species: Homo sapiens
Database: miEAA, miRWalk GO mature

microRNAs (83):
hsa-let-7a-5p hsa-let-7b-5p hsa-let-7d hsa-let-7e hsa-let-7e-5p hsa-let-7f-5p hsa-let-7g hsa-let-7i hsa-miR-1-3p hsa-miR-100-5p hsa-miR-103a-3p hsa-miR-106b-5p hsa-miR-122-5p hsa-miR-124-3p hsa-miR-1245a hsa-miR-125a-5p hsa-miR-125b-5p hsa-miR-126-3p hsa-miR-128-3p hsa-miR-130a-3p hsa-miR-130b-3p hsa-miR-138-5p hsa-miR-144-3p hsa-miR-145-5p hsa-miR-146a-5p
hsa-miR-148b-3p hsa-miR-155-5p hsa-miR-16-5p hsa-miR-17-5p hsa-miR-181b-5p hsa-miR-186-5p hsa-miR-191-5p hsa-miR-192-5p hsa-miR-193b-3p hsa-miR-199a-5p hsa-miR-200a-3p hsa-miR-20b-5p hsa-miR-21-5p hsa-miR-215-5p hsa-miR-224-5p hsa-miR-23a-3p hsa-miR-24-3p hsa-miR-25-3p hsa-miR-26a-5p hsa-miR-26b-5p hsa-miR-27b-3p hsa-miR-28-5p hsa-miR-296-3p hsa-miR-29c-3p hsa-miR-30a-5p
hsa-miR-30b-5p hsa-miR-30d-5p hsa-miR-30e-5p hsa-miR-32-5p hsa-miR-324-5p hsa-miR-331-3p hsa-miR-335-5p hsa-miR-342-5p hsa-miR-34a-5p hsa-miR-34b-5p hsa-miR-34c-5p hsa-miR-375-3p hsa-miR-378a-3p hsa-miR-425-5p hsa-miR-455-3p hsa-miR-484 hsa-miR-590-3p hsa-miR-615-3p hsa-miR-671-5p hsa-miR-7-5p hsa-miR-744-5p hsa-miR-877-3p hsa-miR-877-5p hsa-miR-92a-3p hsa-miR-92b-3p
hsa-miR-93-3p hsa-miR-93-5p hsa-miR-935 hsa-miR-941 hsa-miR-96-5p hsa-miR-98-5p hsa-miR-99a-5p hsa-miR-99b-5p
